Organism: Homo sapiens
Source: Alliance of Genome Resources disease annotations
Evidence codes: IAGP association of genotype and phenotype; IEA electronic annotation

Associated genes (1):
- SPG7 (SPG7 matrix AAA peptidase subunit, paraplegin): implicated via orthology, IEA based on Spg7 (Dme), Spg7 (Mmu) | implicated, IAGP

Disease: hereditary spastic paraplegia 7
A hereditary spastic paraplegia that is characterized by slowly progressive onset, usually between 18-60 years of age, and generally more severe spasticity and has material basis in mutation in the SPG7 gene on chromosome 16q24.
Identifier: DOID:0110816
Synonyms: autosomal recessive spastic paraplegia 7; hereditary spastic paraplegia, paraplegin type; spastic paraplegia 7; spastic paraplegia type 7; SPG7
Parent terms: is a autosomal recessive disease; is a hereditary spastic paraplegia
